acetylcholine secretion
Danio rerio, Gene Ontology annotations

The regulated release of acetylcholine by a cell.

Identifier: GO:0061526
Parent terms: is a acetylcholine transport; is a signal release
Aspect: biological process
Evidence codes: ISS sequence or structural similarity

Genes annotated directly (1):
- slc44a4 (solute carrier family 44 member 4): involved in, ISS
